Organism: Homo sapiens
Source: miRecords validated targets

Validated targets (3):
- BIRC5 (baculoviral IAP repeat containing 5): PMID 21852381
- BMI1 (BMI1 proto-oncogene, polycomb ring finger): PMID 21852381
- ZEB2 (zinc finger E-box binding homeobox 2): PMID 21852381

microRNA: hsa-miR-708
